Organism: Homo sapiens
Source: miEAA, miRPathDB GO Biological process mature

microRNAs (2):
- hsa-miR-205-5p
- hsa-miR-107

microRNA set: positive regulation of mRNA polyadenylation
